GO term: positive regulation of brown fat cell proliferation
Species: Mus musculus
Database: Gene Ontology annotations
Description: Any process that activates or increases the rate or extent of brown fat cell proliferation.
Identifier: GO:0070349
Synonyms: positive regulation of brown adipocyte proliferation; positive regulation of brown adipose cell proliferation; up regulation of brown fat cell proliferation; up-regulation of brown fat cell proliferation; upregulation of brown fat cell proliferation
Parent terms: is a positive regulation of fat cell proliferation; is a regulation of brown fat cell proliferation
Regulates: positively regulates brown fat cell proliferation
Aspect: biological process
Evidence codes: ISO sequence orthology

Genes annotated directly (1):
- Fgf16 (fibroblast growth factor 16): acts upstream of or within, ISO
